# PMC1665458__F7

Organism: Homo sapiens
Source: Harmonizome dataset PFOCR Pathway Figure Associations 2024
Set type: pathway
Association: protein-pathway associations extracted from figures in published literature
Measurement: association by literature curation

Proteins differentially regulated in RCC involved in carbohydrate metabolism are shown overlaid on the glycolysis and gluconeogenesis pathway KEGG #00010 diagram (Pathway Figure Optical Character Recognition, )

Genes (7):
AKR1A1, ALDOA, ECHS1, ENO2, LDHA, PCK2, SUCLG1

Study: PMC1665458
Link: https://pfocr.wikipathways.org/figures/PMC1665458__F7.html
